Organism: Danio rerio
Source: Gene Ontology annotations
Aspect: molecular function
Evidence codes: IEA electronic annotation

Genes annotated directly (1):
- atp8b4 (ATPase phospholipid transporting 8B4): enables, IEA

Further genes annotated to more specific terms (5):
atp8b5a, atp8b5b, atp10a, atp8b2, atp10d

GO term: flippase activity
Catalysis of the movement of lipids from the exoplasmic to the cytosolic leaflet of a membrane, using energy from the hydrolysis of ATP.
Identifier: GO:0140327
Synonyms: flippase activity (exoplasmic to cytosolic leaflet)
Parent terms: is a ATPase-coupled intramembrane lipid carrier activity
Child terms with annotated genes: glycerophospholipid flippase activity (3); glycosylceramide flippase activity (2)
